Phenotype: sclerite
Species: Drosophila melanogaster
Database: FlyBase phenotype annotations (phenotypic class, or the anatomical structure affected)
Description: A region of integument whose external cuticular part is a hard, sclerotized plate.
Identifier: FBbt:00004475
Synonyms: integumentary plate
Parent terms: is a region of integument
Child terms with annotated genes: spiracular plate (3); hypostomal sclerite (23); abdominal tergite (132); abdominal sternite (61); fronto-orbital plate (3); frons (11); gena (20); occiput (5); postgena (7); rostral membrane (4); episternum (24); preepisternum (24); epimeron (1); pronotum (29); postpronotum (25); prescutum (20); scutum (104); scutellum (180); mesothoracic postnotum (3); mesothoracic laterotergite (1); katepimeron (1); anepisternum (1); metathoracic laterotergite (10); unguis (23); wing sclerite (11); haltere sclerite (1); epandrial ventral lobe (7); gonocoxite (5)
Further genes annotated only to more specific terms: 428

Genes whose perturbation gives this phenotype (2):
- Abd-B (Abdominal B): Abd-B<iab8-rv75> (somatic clone) PMID:16453854; Abd-B<iab9-48> (somatic clone) PMID:16453854; Abd-B<iab8-rv5> (somatic clone) PMID:16453854; 9 more
- spen (split ends): spen<poc361> (ectopic) PMID:10556062; spen<9C7> PMID:12783785
